regulation of blood vessel branching
Mus musculus, Gene Ontology annotations

Any process that modulates the frequency, rate or extent of blood vessel branching.

Identifier: GO:1905553
Synonyms: regulation of branching involved in blood vessel morphogenesis
Parent terms: is a regulation of angiogenesis; is a regulation of morphogenesis of a branching structure; is a regulation of morphogenesis of an epithelium
Regulates: regulates branching involved in blood vessel morphogenesis
Child terms with annotated genes: negative regulation of blood vessel branching (1); positive regulation of blood vessel branching (6)
Aspect: biological process
Evidence codes: IMP mutant phenotype

Genes annotated directly (1):
- Fkbpl (FK506 binding protein-like): acts upstream of or within, IMP PMID:25767277

Further genes annotated to more specific terms (7):
Fgf2, Mdk, Vegfa, Abl1, Ctnnd1, Ctnnb1, Sirt6
